Organism: Rattus norvegicus
Source: miEAA, GO Annotations indirect mature

microRNAs (3):
- rno-miR-145-5p
- rno-miR-206-3p
- rno-miR-433-3p

microRNA set: intracellular oxygen homeostasis (GO:0032364)
